Gene set: MPS1
Organism: Saccharomyces cerevisiae
Source: YeastEnrichr library PPI Hubs BioGRID 2018
Set type: interaction partners of the named gene

Genes (75):
- TES1 (palmitoyl-CoA hydrolase)
- SPC105 (kinetochore-microtubule binding complex subunit SPC105)
- NDC80 (kinetochore-associated Ndc80 complex subunit NDC80)
- AME1 (Ame1p)
- NNF1 (MIND complex subunit NNF1)
- CDC15 (serine/threonine protein kinase CDC15)
- YBL055C (3'-5'-exodeoxyribonuclease)
- CCR4 (CCR4-NOT core exoribonuclease subunit CCR4)
- ESL2 (Esl2p)
- CDC37 (Hsp90 co-chaperone CDC37)
- CMD1 (calmodulin)
- DMA2 (ubiquitin-conjugating protein DMA2)
- TAH18 (NAPDH-dependent diflavin reductase)
- AIM33 (cytochrome-b5 reductase)
- SPC42 (Spc42p)
- NOB1 (rRNA-binding endoribonuclease)
- SIS1 (type II HSP40 co-chaperone SIS1)
- DSN1 (MIND complex subunit DSN1)
- RPM2 (ribonuclease P)
- MLP2 (Mlp2p)
- PML1 (Pml1p)
- SSB2 (Hsp70 family ATPase SSB2)
- DAM1 (Dam1p)
- ACK1 (Ack1p)
- ESL1 (Esl1p)
- NKP1 (Nkp1p)
- NBP2 (adaptor protein NBP2)
- ISW1 (chromatin-remodeling ATPase ISW1)
- SPC72 (gamma-tubulin complex subunit SPC72)
- FUS2 (Fus2p)
- ATG8 (ubiquitin-like protein ATG8)
- SKA1 (Ska1p)
- RIM11 (serine/threonine protein kinase RIM11)
- ALY2 (Aly2p)
- MPS1 (serine/threonine/tyrosine protein kinase MPS1)
- HOP1 (Hop1p)
- SIP4 (Sip4p)
- SPC25 (kinetochore-associated Ndc80 complex subunit SPC25)
- SPC24 (kinetochore-associated Ndc80 complex subunit SPC24)
- CDC31 (centrin)
- NSL1 (MIND complex subunit NSL1)
- SPO21 (Spo21p)
- MTW1 (MIND complex subunit MTW1)
- MAD1 (coiled-coil domain-containing protein MAD1)
- CRG1 (S-adenosylmethionine-dependent methyltransferase)
- SFI1 (Sfi1p)
- CDH1 (Cdh1p)
- NUF2 (kinetochore-associated Ndc80 complex subunit NUF2)
- RAD52 (recombinase RAD52)
- BFA1 (Bfa1p)
- SLA1 (cytoskeletal protein-binding protein SLA1)
- MIF2 (Mif2p)
- HSP82 (Hsp90 family chaperone HSP82)
- MLC1 (Mlc1p)
- YMR114C (putative peptide hydrolase)
- YML045W-A (gag protein)
- WHI3 (mRNA-binding protein WHI3)
- DHH1 (DExD/H-box ATP-dependent RNA helicase DHH1)
- BUB1 (protein kinase BUB1)
- NUD1 (Nud1p)
- RGC1 (Rgc1p)
- HRR25 (serine/threonine protein kinase HRR25)
- UBP10 (ubiquitin-specific protease UBP10)
- MOB1 (Mob1p)
- CNN1 (centromere-binding protein CNN1)
- SPC29 (Spc29p)
- IRC5 (putative ATPase)
- SPR6 (Spr6p)
- CDC5 (polo kinase CDC5)
- CTF3 (Ctf3p)
- NAB2 (mRNA-binding protein NAB2)
- OKP1 (Okp1p)
- SPC110 (Spc110p)
- GCD6 (translation initiation factor eIF2B catalytic subunit epsilon)
- BEM1 (phosphatidylinositol-3-phosphate-binding protein BEM1)
